Organism: Macaca mulatta
Source: Gene Ontology annotations
Aspect: molecular function
Evidence codes: IBA biological aspect of ancestor; IEA electronic annotation

Genes annotated directly: enables, IBA; IEA (7):
LOC705611, SPIN1, SPIN3, SPIN4, MORC4, ING4, A0A5F8ASQ7

Genes annotated directly: enables, IEA (14):
- ZCWPW2 (zinc finger CW-type and PWWP domain containing 2)
- PHF2 (PHD finger protein 2)
- CHD8 (chromodomain helicase DNA binding protein 8)
- PHF19 (PHD finger protein 19)
- PYGO1 (pygopus family PHD finger 1)
- KMT2E (lysine methyltransferase 2E (inactive))
- SPIN2B (spindlin family member 2B)
- PHF1 (PHD finger protein 1)
- RAG2 (recombination activating 2)
- SGF29 (SAGA complex associated factor 29)
- TAF3 (TATA-box binding protein associated factor 3)
- CXXC1 (CXXC finger protein 1)
- CHD1 (chromodomain helicase DNA binding protein 1)
- PHF8 (PHD finger protein 8)

Genes annotated directly: enables, IEA; IBA (5):
- ING3 (inhibitor of growth family member 3)
- ING2 (inhibitor of growth family member 2)
- ING5 (inhibitor of growth family member 5)
- MORC3 (MORC family CW-type zinc finger 3)
- ING1 (inhibitor of growth family member 1)

GO term: histone H3K4me3 reader activity
A histone reader that recognizes a histone H3 trimethylated at lysine 4.
Identifier: GO:0140002
Parent terms: is a histone H3 reader activity
